ZNF350 (zinc finger protein 350)
Homo sapiens, ChEA3 tissue library, brain

Content: genes co-expressed with the factor in samples of this tissue

Co-expressed genes (300):
RP4-592A1.4 OR4E2 GU182353.1 RP11-115A15.4 CRIP1P4 MTCO1P7 PGAM1P13 RP11-158D2.1 RP11-219H23.2 LYPD2 AL031664.1 SIAH1P1 SPMAP2 OR2V2 MTCYBP15 TRIM51DP KRT76 TACR3 EI24P3 PDCL3P6 TEKTL1 RPL7P14 RP11-384A12.1 LSM6P2 RSL24D1P2
RP11-475E11.2 CCDC172 RP11-126O22.10 RP11-807E13.2 ORC1 KRTAP13-1 ACSM5P1 DRD5P1 TTC6 AGO4 MSH5 C9orf57 ANKRD10 RP11-438J1.1 CTA-292E10.7 EFCAB6 RGS22 RP11-553E24.1 RP11-272L13.4 UMOD RDH16 TMPRSS11E RP11-18B3.3 AKR1B15 FCF1P6
INTS6P1 DELEC1 RP11-149F8.3 GSTM2P1 ZNF433 FCRL3 HTN1 COPS8P2 KRT8P2 WWP1 NPAP1 MIER1 LDHAL6CP B3GALNT1P1 NSUN6 C1orf105 CSNK1A1 COX6B1P3 RP11-178H8.3 PTBP2 EYA3 SNX29P2 BFSP1 ZNF224 CES1P1
INSL6 CRB1 POTEC RP6-24A23.6 CR2 CTD-2311M21.2 HTRA4 ESR2 MUC13 SLC22A25 ANKRD20A19P DPYSL2 LECT2 NXNL2 ADH4 IK TOB1 MCOLN3 RP11-455G16.1 MYOM3 RP11-153M7.3 CTD-2554C21.2 RP11-125O5.2 DDX5 GPLD1
RP1-196A12.1 TUBA1A RAB38 CFAP69 EFCAB3 UGT2B10 ACSM2A SCART1 MOCOS SEC14L6 RAX2 ARHGAP19-SLIT1 PARP15 C3P1 RP1-76C18.1 AP002962.1 PINLYP POGZ CLEC4E NPHP1 OLA1P3 CHD9 OCLN AC096775.2 WWP1P1
CLEC17A SLC30A2 PTPN7 TMEM209 RP11-460G11.2 IYD ZC3H12D HTN3 DYNAP TIGD1 FMO5 GTF2IP7 TMEM154 NHSL1 SLC35F1 KB-1247B1.1 RP11-453N18.1 ZNF317 C4BPB TECRL EYS HEATR4 LRRC49 TNFRSF9 PRKD3
PON3 RP11-484L7.2 UGGT2 CYSLTR2 ELOVL6 RP11-526A4.1 PTEN RP11-568K15.1 SOX6 METTL3 CASP14 NIBAN3 AC009120.3 CEP97 AASS LCLAT1 EIF4E FAM219B TET1 NR2E1 AL023806.1 DCLRE1C ITGB8 RP11-515E23.1 CTCFL
ZNF451 BLOC1S3 NDE1P2 RP11-749H20.3 LRRC74B C3orf70 COLEC11 MEAK7 POU5F2 SAR1AP4 MTAP PSMA2 TBCK ABCC9 C6orf62 IAH1 AC109486.1 WHAMMP3 NUDT19 CNOT9 MAPK1IP1L RP11-457P14.6 SYCP1 CREB5 AADACL3
FAM120B ASNSP3 TEX35 OR10AE1P EIF5A2 REXO1L1P LBR ZC3H11D TRAPPC3L PIK3CG AC093106.6 ERO1A RIOK2 GADL1 AC008072.1 RP11-386I23.1 SPDYE8 RP11-122L4.2 TSC22D2 SRSF10 SETP12 EFCAB5 IDH1 SNRPGP10 HSD17B2
ZNF286A UGT2A1 SSR1 NAT16 CPN2 CTD-2262B20.1 CYSLTR1 HBP1 CATSPERB CTD-2206N4.4 GLYATL1 SPATA6L MCPH1 KLHL28 NBPF10 CRLF3 LINC02898 SLFN12L EML5 PAPSS1 B3GALT1 RP11-572P18.1 HPSE RP11-705C15.2 THOC2
VNN3P RP11-203I2.2 HLTF NCKAP1L ARHGAP15 ZNF471 RP11-490K7.4 INO80D TCF23 AMD1P4 H2BW2 XRRA1 AMN1 GOLGA6L22 TFPI RP11-290P14.2 RP5-1000K24.2 KIR3DX1 KCNE1 CFAP107 PKD1L2 RP4-635E18.9 ZFP14 PMS2P4 KCNE4
AC005017.2 SSBP2 THRAP3 TOGARAM2 AL365202.1 RANBP17 RP11-756A22.7 ATP10B CD180 MZB1 MCTP2 TOR1AIP2 FAM76A LPAL2 PGGT1B OGA AC004980.9 GPN1 PPM1D KCTD9P2 UBE2G1 OR7D2 RP11-4K3__A.3 SIGLEC10 POC1B
